# regulation of serotonin uptake

Organism: Rattus norvegicus
Source: Gene Ontology annotations
Aspect: biological process
Evidence codes: IEA electronic annotation; ISO sequence orthology; ISS sequence or structural similarity

Any process that modulates the frequency, rate or extent of the directed movement of the monoamine neurotransmitter serotonin into a cell.

Genes annotated directly (1):
- Itgb3 (integrin subunit beta 3): involved in, ISS; IEA; ISO

Further genes annotated to more specific terms (4):
- Gpm6b (glycoprotein m6b)
- Nos1 (nitric oxide synthase 1)
- Slc18a1 (solute carrier family 18 member A1)
- Snca (synuclein alpha)

Identifier: GO:0051611
Synonyms: regulation of 5-HT uptake; regulation of 5-hydroxytryptamine uptake; regulation of 5HT uptake; regulation of serotonin import
Parent terms: is a regulation of neurotransmitter uptake
Regulates: regulates serotonin uptake
Child terms with annotated genes: negative regulation of serotonin uptake (4)
